Organism: Mus musculus
Source: CellMarker 2.0
Tissue: Bone marrow
Condition: normal

Marker genes (7):
- Vwf (Von Willebrand factor): experiment (PMID 31921559)
- Prom1 (prominin 1): reported as CD133; experiment (PMID 27186272)
- CD309: experiment (PMID 24247795)
- Cdh5 (cadherin 5): experiment (PMID 31921559)
- Pecam1 (platelet/endothelial cell adhesion molecule 1): experiment (PMID 31921559)
- Kdr (kinase insert domain protein receptor): reported as Flk1; experiment (PMID 31921559)
- Cd34 (CD34 antigen): experiment (PMID 24247795, 27186272)

Cell type: Endothelial progenitor cell, Bone marrow
Cell Ontology: CL:0002619
Papers: Potential mechanism for endothelial progenitor cell therapy in acute myocardial infarction: Activation of VEGF- PI3K/Akte-NOS pathway. Annals of clinical and laboratory science 2013 (PMID 24247795) | Enhanced penetration of exogenous EPCs into brains of APP/PS1 transgenic mice. American journal of translational research 2016 (PMID 27186272) | Chemical Cocktail Induces Hematopoietic Reprogramming and Expands Hematopoietic Stem/Progenitor Cells. Advanced science (Weinheim, Baden-Wurttemberg, Germany) 2020 (PMID 31921559)
